Organism: Homo sapiens
Source: Harmonizome dataset Phosphosite Textmining Biological Term Annotations
Set type: biological term
Association: protein-biological term associations by occurrence of biological term in abstracts of publications describing phosphosite on protein
Measurement: association by text-mining

Genes (192):
TP53, ALK, HSH2D, CFL1, TAL1, RBM5, MAPK3, PHB2, PIK3R1, CSK, ICAM3, HNRNPA1, DBNL, PPP1R12A, LY9, CD3G, CAMKK1, STMN1, H2AX, DEF6, G3BP1, CEACAM1, DUSP3, CREB1, STK17B,
SFPQ, RPS6KB1, NFATC1, DOK2, CBLB, RCSD1, AKT1, SPN, CXCR4, CTTN, RAPGEF2, FYB1, RASGRP1, H3C1, GAB2, MAP2K1, NFATC3, VAV3, MPIG6B, ZAP70, CD247, SNRNP70, PAG1, FYN, MAX,
PTPN7, CHN2, BAK1, REL, RDX, BRAF, SAMSN1, SLAMF1, MAP4K1, CHEK2, PLSCR1, DAPP1, MAPK8, PTPN22, PECAM1, TNFRSF1A, POU2AF1, H2BC3, FOXO3, IL2RB, CDC25C, TP53RK, SRC, PFKFB3, ACP1,
ATM, CD6, MSN, CSNK2A2, RUNX1, MAPK14, PRKAA1, MAPK1, CD28, CDK1, RELB, PRKCZ, SIT1, RAF1, RPS3, PPP1CA, GRK2, CSNK2A1, PLCG1, SH3BP2, SET, STAT4, CDC25A, PTPN6, LCP1,
IKBKB, RPS6, STAT1, SKAP1, RELA, PRKD1, MYB, PSMA3, HCLS1, ITGB2, BCL2, CD84, PDPK1, DGKA, SH2D2A, ADAM15, CARD11, ITPR1, FADD, RB1, PRKAR2B, MTOR, ITK, CHEK1, SLC3A2,
EZR, CD5, CDK2, IKBKE, EIF2S1, TRADD, TXK, LILRB2, GSK3B, PAK1, ITGA4, SYK, CDK3, POLR2A, LAT2, CEBPE, DOK1, TBK1, ARHGEF2, LIME1, CTLA4, LCP2, BATF, HDAC1, NFKBIA,
MCTS1, PTPRE, LAIR1, SRF, LIMK1, ATF2, ILF3, CBL, FTH1, HEXIM1, PTEN, LCK, CD300LF, CD163L1, MED28, FOXO4, MAP2K2, POLR1G, SATB1, ANP32B, VIM, BAD, PRKCQ, PLCG2, EIF2B5,
BCL10, SHC1, LAT, CHUK, PTK2B, RASGRP3, FOXO1, PPP2CA, PIK3CD, WIPF1, CD3E, DPYSL2, NSF, CD4, VAV1, SP1, NFATC2

Gene set: jurkat-cells
